Organism: Homo sapiens
Source: MSigDB 2026.2.Hs, GO biological process

Members (136):
- TFAP2A (transcription factor AP-2 alpha)
- GSDME (gasdermin E)
- LRIG1 (leucine rich repeats and immunoglobulin like domains 1)
- TBX1 (T-box transcription factor 1)
- OTOR (otoraplin)
- PDZD7 (PDZ domain containing 7)
- WHRN (whirlin)
- ATP6V0A4 (ATPase H+ transporting V0 subunit a4)
- P2RX2 (purinergic receptor P2X 2)
- DIAPH1 (diaphanous related formin 1)
- MIR455 (microRNA 455)
- MYH14 (myosin heavy chain 14)
- KCNA1 (potassium voltage-gated channel subfamily A member 1)
- TMIE (transmembrane inner ear)
- COL4A3 (collagen type IV alpha 3 chain)
- HOXA1 (homeobox A1)
- KIT (KIT proto-oncogene, receptor tyrosine kinase)
- WFS1 (wolframin ER transmembrane glycoprotein)
- CHRNB2 (cholinergic receptor nicotinic beta 2 subunit)
- TMC2 (transmembrane channel like 2)
- TMEM63B (transmembrane protein 63B)
- EML2 (EMAP like 2)
- KCNK4 (potassium two pore domain channel subfamily K member 4)
- MKKS (MKKS centrosomal shuttling protein)
- SOD1 (superoxide dismutase 1)
- ITGA2 (integrin subunit alpha 2)
- CDC14A (cell division cycle 14A)
- PCDH15 (protocadherin related 15)
- SCN10A (sodium voltage-gated channel alpha subunit 10)
- LHFPL5 (LHFPL tetraspan subfamily member 5)
- CABP2 (calcium binding protein 2)
- ZNF354A (zinc finger protein 354A)
- USH1C (USH1 protein network component harmonin)
- SNAI2 (snail family transcriptional repressor 2)
- NDUFB9 (NADH:ubiquinone oxidoreductase subunit B9)
- ANKRD24 (ankyrin repeat domain 24)
- CEMIP (cell migration inducing hyaluronidase 1)
- OTOS (otospiralin)
- ROR1 (ROR family WNT receptor 1)
- ATP2B2 (ATPase plasma membrane Ca2+ transporting 2)
- COL1A1 (collagen type I alpha 1 chain)
- SCN1A (sodium voltage-gated channel alpha subunit 1)
- SLC26A5 (solute carrier family 26 member 5)
- CDH23 (cadherin related 23)
- GRXCR2 (glutaredoxin and cysteine rich domain containing 2)
- SLC26A4 (solute carrier family 26 member 4)
- NIPBL (NIPBL cohesin loading factor)
- BIRC5 (baculoviral IAP repeat containing 5)
- ADGRV1 (adhesion G protein-coupled receptor V1)
- LOXHD1 (lipoxygenase homology PLAT domains 1)
- SLC52A3 (solute carrier family 52 member 3)
- LHFPL3 (LHFPL tetraspan subfamily member 3)
- CLRN1 (clarin 1)
- MIR762 (microRNA 762)
- MIR324 (microRNA 324)
- USH1G (USH1 protein network component sans)
- EPS8L2 (EPS8 signaling adaptor L2)
- MYO7B (myosin VIIB)
- MYO15A (myosin XVA)
- COL11A1 (collagen type XI alpha 1 chain)
- USH2A (usherin)
- TNF (tumor necrosis factor)
- RIPOR2 (RHO family interacting cell polarization regulator 2)
- GRXCR1 (glutaredoxin and cysteine rich domain containing 1)
- MARVELD2 (MARVEL domain containing 2)
- POU4F3 (POU class 4 homeobox 3)
- LRIG2 (leucine rich repeats and immunoglobulin like domains 2)
- COL2A1 (collagen type II alpha 1 chain)
- PAX3 (paired box 3)
- ALDH7A1 (aldehyde dehydrogenase 7 family member A1)
- SERPINB6 (serpin family B member 6)
- HTR2A (5-hydroxytryptamine receptor 2A)
- DCDC2 (doublecortin domain containing 2)
- TECTA (tectorin alpha)
- GRAP (GRB2 related adaptor protein)
- MYO3A (myosin IIIA)
- CCDC50 (coiled-coil domain containing 50)
- PTPRQ (protein tyrosine phosphatase receptor type Q)
- KCNQ4 (potassium voltage-gated channel subfamily Q member 4)
- HOMER2 (homer scaffold protein 2)
- TMEM87A (transmembrane protein 87A)
- HPN (hepsin)
- GRM7 (glutamate metabotropic receptor 7)
- OTOF (otoferlin)
- GJB6 (gap junction protein beta 6)
- TMC7 (transmembrane channel like 7)
- SCN9A (sodium voltage-gated channel alpha subunit 9)
- OTOGL (otogelin like)
- MYO3B (myosin IIIB)
- CABP4 (calcium binding protein 4)
- TPRN (taperin)
- LRIG3 (leucine rich repeats and immunoglobulin like domains 3)
- ESPNL (espin like)
- MYO7A (myosin VIIA)
- BSND (barttin CLCNK type accessory subunit beta)
- PIEZO2 (piezo type mechanosensitive ion channel component 2)
- KCNK2 (potassium two pore domain channel subfamily K member 2)
- CLRN3 (clarin 3)
- LRP2 (LDL receptor related protein 2)
- CLIC5 (CLIC family member 5)
- STX4 (syntaxin 4)
- SPNS2 (SPNS lysolipid transporter 2, sphingosine-1-phosphate)
- MIR342 (microRNA 342)
- EYA1 (EYA transcriptional coactivator and phosphatase 1)
- COCH (cochlin)
- NTRK1 (neurotrophic receptor tyrosine kinase 1)
- SCN11A (sodium voltage-gated channel alpha subunit 11)
- TMEM120A (transmembrane protein 120A)
- POU3F4 (POU class 3 homeobox 4)
- KCNE1 (potassium voltage-gated channel subfamily E regulatory subunit 1)
- ATP8B1 (ATPase phospholipid transporting 8B1)
- TRPA1 (transient receptor potential cation channel subfamily A member 1)
- SPTBN4 (spectrin beta, non-erythrocytic 4)
- LHFPL4 (LHFPL tetraspan subfamily member 4)
- TMPRSS3 (transmembrane serine protease 3)
- WDR1 (WD repeat domain 1)
- NPR2 (natriuretic peptide receptor 2)
- ATP6V1B1 (ATPase H+ transporting V1 subunit B1)
- KCNQ1 (potassium voltage-gated channel subfamily Q member 1)
- CLRN2 (clarin 2)
- CACNA1D (calcium voltage-gated channel subunit alpha1 D)
- CRYM (crystallin mu)
- CXCL12 (C-X-C motif chemokine ligand 12)
- TBL1X (transducin beta like 1 X-linked)
- TSPEAR (thrombospondin type laminin G domain and EAR repeats)
- P2RX4 (purinergic receptor P2X 4)
- CHRNA10 (cholinergic receptor nicotinic alpha 10 subunit)
- MYH1 (myosin heavy chain 1)
- CEACAM16 (CEA cell adhesion molecule 16, tectorial membrane component)
- TMC1 (transmembrane channel like 1)
- USP53 (ubiquitin specific peptidase 53)
- PJVK (pejvakin)
- MYO1A (myosin IA)
- COL11A2 (collagen type XI alpha 2 chain)
- BACE1 (beta-secretase 1)
- REST (RE1 silencing transcription factor)

Gene list: GOBP_SENSORY_PERCEPTION_OF_MECHANICAL_STIMULUS
sensory perception of mechanical stimulus
Exact source: GO:0050954
